# positive regulation of rRNA processing

Organism: Xenopus tropicalis
Source: Gene Ontology annotations
Aspect: biological process
Evidence codes: IBA biological aspect of ancestor

Any process that activates or increases the frequency, rate or extent of rRNA processing.

Genes annotated directly (1):
- wdr75 (WD repeat domain 75): involved in, IBA

Identifier: GO:2000234
Parent terms: is a positive regulation of RNA metabolic process; is a regulation of rRNA processing
Regulates: positively regulates rRNA processing
